# Pathological Dilatation

Organism: Homo sapiens
Source: DisGeNET, all sources
Class: Pathologic Function

Score 0.1 to 0.3 (1):
- HMOX1 (heme oxygenase 1)

Score below 0.1, mostly text-mined (10):
HLA-DQB1, HLA-DRB1, IL6, ITGAM, MMP3, MMP9, PF4, PTPRC, SELP, PPBPP1

UMLS: C0012359
